GO term: negative regulation of establishment of endothelial barrier
Species: Bos taurus
Database: Gene Ontology annotations
Description: Any process that stops, prevents or reduces the frequency, rate or extent of establishment of endothelial barrier.
Identifier: GO:1903141
Synonyms: down regulation of establishment of endothelial barrier; down-regulation of establishment of endothelial barrier; downregulation of establishment of endothelial barrier
Parent terms: is a negative regulation of endothelial cell development; is a regulation of establishment of endothelial barrier
Regulates: negatively regulates establishment of endothelial barrier
Aspect: biological process
Evidence codes: IEA electronic annotation; ISS sequence or structural similarity

Genes annotated directly (1):
- RHOB (ras homolog family member B): involved in, ISS; IEA
